Disease: Ketosis
Species: Rattus norvegicus
Database: Rat Genome Database disease ontology annotations
Description: A condition characterized by an abnormally elevated concentration of KETONE BODIES in the blood (acetonemia) or urine (acetonuria). It is a sign of DIABETES COMPLICATION, starvation, alcoholism or a mitochondrial metabolic disturbance (e.g., MAPLE SYRUP URINE DISEASE).
Identifier: DOID:9006253
Synonyms: Acetonemia; Acetonuria; Ketoacidemia; Ketoacidosis; Ketoaciduria; Ketonemia
Parent terms: is a Acidoses
Child terms with annotated genes: diabetic ketoacidosis (9); Monocarboxylate Transporter 1 Deficiency (1)
Evidence codes: ISO sequence orthology

Genes annotated directly (11):
- Acat1 (acetyl-CoA acetyltransferase 1): ISO from ClinVar PMID:11161836
- Oxct1 (3-oxoacid CoA transferase 1): ISO from ClinVar PMID:25741868
- Ivd (isovaleryl-CoA dehydrogenase): ISO from ClinVar PMID:25741868
- Oplah (5-oxoprolinase (ATP-hydrolysing)): ISO from ClinVar PMID:25741868
- Ndufb3 (NADH:ubiquinone oxidoreductase subunit B3): ISO from ClinVar
- Atp1a3 (ATPase Na+/K+ transporting subunit alpha 3): ISO from ClinVar PMID:20301294
- Slc16a1 (solute carrier family 16 member 1): ISO from ClinVar
- Pts (6-pyruvoyl-tetrahydropterin synthase): ISO from ClinVar PMID:11388593
- Ca5a (carbonic anhydrase 5A): ISO from ClinVar PMID:25741868
- Ins1 (insulin 1): ISO from CTD PMID:29420703
- Pah (phenylalanine hydroxylase): ISO from ClinVar PMID:11461190

Further genes annotated to more specific terms (9):
Hnf4a, Mefv, Aqp2, Insr, Kcnj11, Pdx1, Ins2, Pax4, Serpina7
